dilated cardiomyopathy-hypergonadotropic hypogonadism syndrome
Xenopus tropicalis, Alliance of Genome Resources disease annotations

A syndrome characterized by dilated cardiomyopathy and hypergonadotropic hypogonadism that has material basis in heterozygous mutation in the LMNA gene on chromosome 1q22.

Identifier: DOID:0111584
Synonyms: cardiogenital syndrome; cardiomyopathy with primary testicular failure; congestive cardiomyopathy-hypergonadotropic hypogonadism syndrome; congestive cardiomyopathy with hypergonadotropic hypogonadism; congestive or dilated cardiomyopathy with hypergonadotropic hypogonadism; dilated cardiomyopathy with hypergonadotropic hypogonadism
Parent terms: is a autosomal dominant disease; is a dilated cardiomyopathy; is a gonadal dysgenesis; is a syndrome; is a Laminopathies
Evidence codes: IEA electronic annotation

Associated genes (1):
- lmna (lamin A/C): implicated via orthology, IEA based on LMNA (Hsa)
